Gene set: cGMP metabolic process (GO:0046068)
Species: Drosophila melanogaster
Database: FlyEnrichr library GO Biological Process 2018
Set type: genes annotated to a Gene Ontology biological process

Genes (15):
- CG10738 (uncharacterized protein)
- CG31183 (uncharacterized protein)
- CG3216 (uncharacterized protein)
- CG33958 (uncharacterized protein)
- CG34357 (uncharacterized protein)
- Gyc32E (Guanylyl cyclase at 32E)
- Gyc76C (Guanylyl cyclase at 76C)
- Gyc88E (Guanylyl cyclase at 88E)
- Gyc89Da (Guanylyl cyclase at 89Da)
- Gyc89Db (Guanylyl cyclase at 89Db)
- Gycalpha99B (Guanylyl cyclase alpha-subunit at 99B)
- Gycbeta100B (Guanylyl cyclase beta-subunit at 100B)
- Pde11 (Phosphodiesterase 11)
- Pde1c (Phosphodiesterase 1c)
- Pde6 (Phosphodiesterase 6)
